Disease: T-cell immunodeficiency
Species: Homo sapiens
Database: GenCC gene-disease validity submissions
Identifier: MONDO:0003780

Genes (1):
- FOXI3 (forkhead box I3): limited (autosomal dominant, ClinGen) PMID:31600545 PMID:35987349
